# ganglioside GT1b binding

Organism: Canis lupus familiaris
Source: Gene Ontology annotations
Aspect: molecular function
Evidence codes: IEA electronic annotation

Binding to ganglioside GT1b.

Genes annotated directly (2):
- RTN4R (reticulon 4 receptor): enables, IEA
- PSAP (prosaposin): enables, IEA

Identifier: GO:1905576
Parent terms: is a carboxylic acid binding; is a ganglioside binding
